Organism: Homo sapiens
Source: Harmonizome dataset GO Biological Process Annotations 2015
Set type: biological process

Genes (10):
ACOT7, ALDH1L1, ALDH1L2, ASPDH, CBR3, CYP4F11, CYP4F2, MLYCD, NUDT12, NUDT7

Set: coenzyme catabolic process
The chemical reactions and pathways resulting in the breakdown of coenzymes, any of various nonprotein organic cofactors that are required, in addition to an enzyme and a substrate, for an enzymatic reaction to proceed. (Gene Ontology, GO_0009109)
Link: http://amigo.geneontology.org/amigo/term/GO:0009109
